HP_LOSS_OF_GLUTEAL_SUBCUTANEOUS_ADIPOSE_TISSUE
Homo sapiens, MSigDB 2026.2.Hs, Human Phenotype Ontology

Loss of gluteal subcutaneous adipose tissue. Loss (reduction of previously present) of subcutaneous adipose tissue in the gluteal region. [https://orcid.org/0000-0002-0736-9199]

Exact source: HP:0009017

Members (5):
- CIDEC (cell death inducing DFFA like effector c)
- NOTCH3 (notch receptor 3)
- LIPE (lipase E, hormone sensitive type)
- PLIN1 (perilipin 1)
- PPARG (peroxisome proliferator activated receptor gamma)
